WNT10B (Homo sapiens): relations recorded in MSigDB transcription factor motif sets

WNT10B has its expression controlled by CEBPA; CEBPB; CEBPD; GCM1; HSF1; LEF1; MYOG; REL; RELA; REPIN1; SMAD3; TCF3; TFAP4; TFCP2; UBP1; ZEB1; ZIC1; ZIC3.